Disease: congenital nonspherocytic hemolytic anemia 3
Species: Drosophila melanogaster
Database: Alliance of Genome Resources disease annotations
Description: A congenital nonspherocytic hemolytic anemia that has material basis in homozygous or compound heterozygous mutation in the AK1 gene on chromosome 9q34.
Identifier: DOID:0051004
Synonyms: ADENYLATE KINASE DEFICIENCY; CNSHA3; Hemolytic Anemia due to Adenylate Kinase Deficiency
Parent terms: is a autosomal recessive disease; is a congenital nonspherocytic hemolytic anemia
Evidence codes: IEA electronic annotation

Associated genes (1):
- Ak1 (Adenylate kinase 1): implicated via orthology, IEA based on AK1 (Hsa)
